mitochondrial proton-transporting ATP synthase complex, coupling factor F(o) (GO:0000276)
Saccharomyces cerevisiae, YeastEnrichr library GO Cellular Component 2018

Set type: genes annotated to a Gene Ontology cellular component

Genes (12):
- ATP19 (F1F0 ATP synthase subunit k)
- OLI1 (F0 ATP synthase subunit c)
- TIM11 (F1F0 ATP synthase subunit e)
- ATP17 (F1F0 ATP synthase subunit f)
- ATP14 (F1F0 ATP synthase subunit h)
- ATP6 (F1F0 ATP synthase subunit a)
- ATP8 (F1F0 ATP synthase subunit 8)
- ATP4 (F1F0 ATP synthase subunit 4)
- ATP5 (F1F0 ATP synthase subunit 5)
- ATP18 (F1F0 ATP synthase subunit i)
- ATP20 (F1F0 ATP synthase subunit g)
- ATP7 (F1F0 ATP synthase subunit d)
